# Glutamate Overdose and Aura Effect in Familial Hemiplegic Migraine Type 3

Organism: Homo sapiens
Source: Enrichr library Elsevier Pathway Collection
Set type: genes taking part in a curated pathway
Resource: http://www.transgene.ru/disease-pathways/

Genes (19):
- CAMK2A (calcium/calmodulin dependent protein kinase II alpha)
- GLS (glutaminase)
- KCNMA1 (potassium calcium-activated channel subfamily M alpha 1)
- PLA2G4A (phospholipase A2 group IVA)
- SCN1A (sodium voltage-gated channel alpha subunit 1)
- SCN1B (sodium voltage-gated channel beta subunit 1)
- SLC17A6 (solute carrier family 17 member 6)
- SLC17A7 (solute carrier family 17 member 7)
- SLC17A8 (solute carrier family 17 member 8)
- SLC1A2 (solute carrier family 1 member 2)
- SLC1A3 (solute carrier family 1 member 3)
- SLC1A5 (solute carrier family 1 member 5)
- SLC38A1 (solute carrier family 38 member 1)
- SLC38A3 (solute carrier family 38 member 3)
- SLC7A6 (solute carrier family 7 member 6)
- SNAP25 (synaptosome associated protein 25)
- SNAPIN (SNAP associated protein)
- STX1A (syntaxin 1A)
- SYT7 (synaptotagmin 7)
